GO term: telomere localization
Species: Xenopus tropicalis
Database: Gene Ontology annotations
Description: Any process in which a telomere is transported to, and/or maintained in, a specific location.
Identifier: GO:0034397
Synonyms: telomere localisation
Parent terms: is a chromosome localization
Child terms with annotated genes: telomere tethering at nuclear periphery (4); meiotic telomere clustering (3)
Aspect: biological process
Evidence codes: IBA biological aspect of ancestor; IEA electronic annotation

Genes annotated directly (1):
- kash5 (KASH domain containing 5): acts upstream of or within, IEA | involved in, IBA

Further genes annotated to more specific terms (4):
nup98 terb2 majin terb1
